Organism: Homo sapiens
Source: DisGeNET, all sources
Class: Disease or Syndrome

Score 0.3 or more (18):
- NPY (neuropeptide Y)
- CRH (corticotropin releasing hormone)
- CRHR2 (corticotropin releasing hormone receptor 2)
- IL1B (interleukin 1 beta)
- IL1RN (interleukin 1 receptor antagonist)
- TNF (tumor necrosis factor)
- GCG (glucagon)
- CCK (cholecystokinin)
- PYY (peptide YY)
- GIP (gastric inhibitory polypeptide)
- TAC1 (tachykinin precursor 1)
- CRHR1 (corticotropin releasing hormone receptor 1)
- HTR4 (5-hydroxytryptamine receptor 4)
- IFNA2 (interferon alpha 2)
- IL2 (interleukin 2)
- TNFRSF1A (TNF receptor superfamily member 1A)
- TNFRSF10A (TNF receptor superfamily member 10a)
- UCN2 (urocortin 2)

Score 0.1 to 0.3 (108):
IL1A, PTGS2, ABAT, DBH, HTR1B, NPY1R, OPRL1, NPSR1, MT-CO2, STAT3, ACAT1, ALPL, FAS, AQP2, ARG1, ATM, ATRX, AVPR2, CCND1, BRCA1, BRCA2, C4A, CALR, CBS, CD3D,
CD3E, CD247, SCARB2, CDKN2A, CFTR, CCR1, DAXX, FLI1, GBA1, GLA, HLA-B, HLA-DRB1, HLCS, HMBS, HMGCL, IFNGR1, IGH, IL10, IL12A, IL12B, JAK2, KRAS, LEP, SMAD4, MC2R,
MECP2, MEFV, MPL, MT-CO1, MT-CO3, MT-ND1, MT-ND4, MT-ND5, MT-ND6, MT-TF, MT-TH, MT-TL1, MT-TQ, MT-TS1, MT-TS2, MT-TW, MMUT, MYD88, NPM1, NUMA1, PML, PRKAR1A, PRSS1, PTPN3, RARA,
SLC4A1, SPINK1, STAR, STAT4, STAT5B, MLX, TGFB1, TLR4, TP53, ZBTB16, KLRC4, SLC19A2, TXNRD2, CTRC, PALLD, NNT, MMACHC, PTPN22, MMADHC, ERAP1, TET2, BCOR, SLC39A4, MRAP, NABP1,
TBL1XR1, PALB2, FIP1L1, SLC46A1, IL23R, UBAC2, IRF2BP2, IL12A-AS1

Score below 0.1, mostly text-mined (116):
- POMC (proopiomelanocortin)
- GDF15 (growth differentiation factor 15)
- GLP1R (glucagon like peptide 1 receptor)
- NUCB2 (nucleobindin 2)
- EHMT1 (euchromatic histone lysine methyltransferase 1)
- GHSR (growth hormone secretagogue receptor)
- GPT (glutamic--pyruvic transaminase)
- RMC1 (regulator of MON1-CCZ1)
- GHRL (ghrelin and obestatin prepropeptide)
- BDNF (brain derived neurotrophic factor)
- IL6 (interleukin 6)
- MC4R (melanocortin 4 receptor)
- NPY2R (neuropeptide Y receptor Y2)
- CARTPT (CART prepropeptide)
- RCBTB1 (RCC1 and BTB domain containing protein 1)
- GOLGA6A (golgin A6 family member A)
- ALB (albumin)
- CRP (C-reactive protein)
- FASN (fatty acid synthase)
- HMGB1 (high mobility group box 1)
- PTGES (prostaglandin E synthase)
- NMU (neuromedin U)
- OR2AG1 (olfactory receptor family 2 subfamily AG member 1)
- ZGLP1 (zinc finger GATA like protein 1)
- ADM (adrenomedullin)
- AKT1 (AKT serine/threonine kinase 1)
- ARVCF (ARVCF delta catenin family member)
- AVP (arginine vasopressin)
- BCHE (butyrylcholinesterase)
- CALCA (calcitonin related polypeptide alpha)
- CCKAR (cholecystokinin A receptor)
- COMT (catechol-O-methyltransferase)
- EGFR (epidermal growth factor receptor)
- EPO (erythropoietin)
- ESR1 (estrogen receptor 1)
- FBN1 (fibrillin 1)
- MTOR (mechanistic target of rapamycin kinase)
- GFAP (glial fibrillary acidic protein)
- GJA1 (gap junction protein alpha 1)
- GLI2 (GLI family zinc finger 2)
- H2AX (H2A.X variant histone)
- HCRT (hypocretin neuropeptide precursor)
- HCRTR2 (hypocretin receptor 2)
- HIF1A (hypoxia inducible factor 1 subunit alpha)
- HTR2A (5-hydroxytryptamine receptor 2A)
- HTR2B (5-hydroxytryptamine receptor 2B)
- IFNG (interferon gamma)
- IK (IK cytokine)
- IL6ST (interleukin 6 cytokine family signal transducer)
- KDR (kinase insert domain receptor)
- LEPR (leptin receptor)
- MBP (myelin basic protein)
- MC3R (melanocortin 3 receptor)
- MCL1 (MCL1 apoptosis regulator, BCL2 family member)
- MLN (motilin)
- MNAT1 (MNAT1 component of CDK activating kinase)
- NPPB (natriuretic peptide B)
- NTRK3 (neurotrophic receptor tyrosine kinase 3)
- NTSR1 (neurotensin receptor 1)
- NUCB1 (nucleobindin 1)
- OGN (osteoglycin)
- OPRM1 (opioid receptor mu 1)
- OXT (oxytocin/neurophysin I prepropeptide)
- OXTR (oxytocin receptor)
- PAM (peptidylglycine alpha-amidating monooxygenase)
- PDE3B (phosphodiesterase 3B)
- PLCL1 (phospholipase C like 1 (inactive))
- PRKAA1 (protein kinase AMP-activated catalytic subunit alpha 1)
- PRKAA2 (protein kinase AMP-activated catalytic subunit alpha 2)
- PRKAB1 (protein kinase AMP-activated non-catalytic subunit beta 1)
- MAPK10 (mitogen-activated protein kinase 10)
- PRNP (prion protein (Kanno blood group))
- PTGDS (prostaglandin D2 synthase)
- RPS19 (ribosomal protein S19)
- SLC5A1 (solute carrier family 5 member 1)
- SLC5A2 (solute carrier family 5 member 2)
- SLC6A3 (solute carrier family 6 member 3)
- SLC6A4 (solute carrier family 6 member 4)
- SST (somatostatin)
- UCP2 (uncoupling protein 2)
- UCP3 (uncoupling protein 3)
- UMOD (uromodulin)
- VIP (vasoactive intestinal peptide)
- DYRK3 (dual specificity tyrosine phosphorylation regulated kinase 3)
- HTR3B (5-hydroxytryptamine receptor 3B)
- ADIPOQ (adiponectin, C1Q and collagen domain containing)
- INSL5 (insulin like 5)
- NFAT5 (nuclear factor of activated T cells 5)
- C1QL1 (complement C1q like 1)
- NCOA6 (nuclear receptor coactivator 6)
- ARC (activity regulated cytoskeleton associated protein)
- SIRT1 (sirtuin 1)
- SMUG1 (single-strand-selective monofunctional uracil-DNA glycosylase 1)
- LRIT1 (leucine rich repeat, Ig-like and transmembrane domains 1)
- HPGDS (hematopoietic prostaglandin D synthase)
- SETD2 (SET domain containing 2, histone lysine methyltransferase)
- GAL (galanin and GMAP prepropeptide)
- GPR88 (G protein-coupled receptor 88)
- MAGEL2 (MAGE family member L2)
- CCL28 (C-C motif chemokine ligand 28)
- NMUR2 (neuromedin U receptor 2)
- CHPT1 (choline phosphotransferase 1)
- GRHL3 (grainyhead like transcription factor 3)
- SHCBP1 (SHC binding and spindle associated 1)
- DHDDS (dehydrodolichyl diphosphate synthase subunit)
- UCN3 (urocortin 3)
- CARD16 (caspase recruitment domain family member 16)
- CD200R1 (CD200 receptor 1)
- CDAN1 (codanin 1)
- C9orf72 (C9orf72-SMCR8 complex subunit)
- GFRAL (GDNF family receptor alpha like)
- MIR23B (microRNA 23b)
- MIR340 (microRNA 340)
- PYY3 (peptide YY 3 (pseudogene))
- ECT (centralopathic epilepsy)
- MTCO2P12 (MT-CO2 pseudogene 12)

Disease: Anorexia
UMLS: C0003123
